# Fgfr1op2

Organism: Mus musculus
Source: miEAA, miRTarBase mature

microRNAs (15):
- mmu-miR-208a-5p
- mmu-miR-20a-5p
- mmu-miR-106b-5p
- mmu-miR-93-5p
- mmu-miR-301b-3p
- mmu-miR-301a-3p
- mmu-miR-19b-3p
- mmu-miR-20b-5p
- mmu-miR-19a-3p
- mmu-miR-130b-3p
- mmu-miR-17-5p
- mmu-miR-721
- mmu-miR-106a-5p
- mmu-miR-130a-3p
- mmu-miR-291b-3p
